Curated Gene Ontology annotations of one organism
Evidence codes: IDA direct assay

spore wall (cellular component, GO:0031160)
- ctc (S-layer protein): located in, IDA PMID:12549017

Organism: Bacillus thuringiensis serovar finitimus
